Organism: Homo sapiens
Source: miEAA, GO Annotations indirect mature

microRNAs (18):
hsa-miR-1-3p hsa-miR-124-5p hsa-miR-1273c hsa-miR-149-5p hsa-miR-26b-5p hsa-miR-3180-5p hsa-miR-324-5p hsa-miR-34a-5p hsa-miR-3683 hsa-miR-375-3p hsa-miR-488-5p hsa-miR-501-5p hsa-miR-520a-5p hsa-miR-525-5p hsa-miR-628-5p hsa-miR-877-3p hsa-miR-877-5p hsa-miR-98-5p

microRNA set: NELF complex (GO:0032021)
